EIF2AK1 (eukaryotic translation initiation factor 2 alpha kinase 1)
Homo sapiens, KEA3, ARCHS4.coexp library

Content: genes co-expressed with the kinase across public RNA-seq samples

Co-expressed genes (300):
ABCB10, ABLIM3, ACRBP, ADIPOR1, AGBL5, AGPAT1, ALAS2, ALOX12, ANK1, ANKRD9, ANO6, ANP32A, ANP32B, AP2B1, AP2M1, AQP10, ARF3, ARHGAP18, ARHGAP6, ATXN2L, BAG6, BCL2L1, BEND2, BLTP2, BLVRB,
BMP6, BSG, CA2, CABP5, CAPN1, CAPNS1, CAVIN2, CCDC92, CCND3, CCNY, CDC14B, CDKN2D, CERS2, CFAP161, CIZ1, CLEC1B, CMPK1, CMTM5, CPNE5, CPOX, CR1L, CTDSPL, CTSA, CXCR2P1, CYB5R3,
DAP, DAPP1, DAZAP1, DCAF12, DDX11L10, DDX11L2, DDX11L9, DIAPH1, DMTN, E2F1, E2F6P4, EEF2, EIF3B, EIF4G1, ELOVL7, ENDOD1, ENKUR, EPB41, EPB42, EPOR, ERMAP, ESAM, F13A1, FAM120A, FAXDC2,
FBXO7, FECH, FERMT3, FKBP4, FRMD3, GANAB, GAS2L1, GASK1A, GATA1, GFI1B, GGTA1P, GLYR1, GMPR, GNG11, GP1BA, GP1BB, GP6, GP9, GPR55, GRAP2, GSPT1, GSTA6P, GTPBP2, GYPA, H1-0,
H2AC6, H3C10, HACD4, HBG2, HBQ1, HDGF, HEMGN, HIRA, HK1, HMBS, HNRNPAB, HNRNPL, HNRNPUL1, INCENP, IRAK1, ITGA2B, ITGB3, JPT2, KCTD20, KEL, KHSRP, KIF28P, KIF2A, KIFC1, LAMTOR1,
LARP1, LGALS12, LIMS1, LRRC59, LY6G6F, LYL1, MAN2A2, MAP3K7CL, MARCHF2, MAX, MAZ, MBNL1, MBNL3, MCUR1, MDC1, MEPCE, MFAP3L, MFN2, MFSD2B, MGAT4B, MIGA2, MIMS2, MINDY1, MIR1199, MLH3,
MMD, MPP1, MT-ND1, MTPN, NAT8B, NCAPD2, NCAPG2, NCBP2L, NCK2, NCOA4, NELFB, NFE2, NOMO2, NPRL3, NT5C3A, NT5M, OAZ1, OR2B6, OR2W3, OSBP2, OST4, P2RX1, PA2G4, PACSIN2, PBX2,
PCGF5, PCSK6, PDLIM1, PDZK1IP1, PEAR1, PF4, PF4V1, PGRMC1, PIP4P2, PLA2G12A, PLAAT1, PPBP, PPBPP2, PPDPF, PPP6R1, PRDX6, PRKAR2B, PRKCSH, PROS1, PROSER2, PRR7, PRRC2A, PRUNE1, PTCRA, PTGS1,
PTP4A2P2, PTPN18, PYCR2, R3HDM4, RAB1B, RAB27B, RAB32, RAB37, RAB4A, RAC1, RAD23B, RBM38, RGS10, RGS18, RGS6, RHAG, RIOK3, RNF10, RNF11, RNF43, RPA1, RPL12, RPL23AP42, RPL23AP7, RRM2P3,
RSU1, RUFY1, SCFD2, SCGB1C1, SCGB1C2, SELP, SEPTIN5, SF3A1, SH3BGRL2, SIAH2, SKAP2, SLC10A3, SLC1A5, SLC24A3, SLC25A37, SLC40A1, SLFN14, SMARCD2, SMIM5, SMOX, SNAP23, SNCA, SNN, SPDYC, SPTA1,
SPTB, SPX, SSRP1, STK40, STRN4, SUSD1, SZRD1, TACC3, TAF10, TAGLN2, TAL1, TFDP1, TGFB1, THEM5, TLN1, TMCC2, TMEM140, TMEM40, TOP1, TRAF7, TRAK2, TREML1, TRIM10, TRIM40, TRIM58,
TSPAN33, TTLL12, TUBA8, TUBB1, U2AF2, UBAC1, UBE2H, UBE2Q1, UBL4A, UBXN11, VAPB, VARS1, VCL, VSIG2, WBP2, WDR1, WHAMMP2, WNK1, WRNIP1, XK, XPO7, YBX1, ZNF185, ZNF367, ZNF664
